# PLEK2 human tf ARCHS4 coexpression

Organism: Homo sapiens
Source: Enrichr library ARCHS4 TFs Coexp
Set type: genes whose expression correlates most with the named gene across public RNA-seq samples
Resource: http://amp.pharm.mssm.edu/archs4

Genes (299):
PYGB, CLDN4, MANBAL, S100A4, BCL2L1, C11orf40, ITGA6, LRRC8A, SFXN3, TMED9, EHD4, TUBB8P7, NLRP5, AHNAK2, RIN1, TUBBP5, MYDGF, HIF3A, MTMR3, CCNB3, PLAU, CATSPER1, DAP, SLC39A13, ANXA3,
CLDN7, TNFRSF21, TINAGL1, NCEH1, CFL1, KRT19P1, RHOD, MYO1C, CAPN2, TBC1D2, ITPR3, FLII, AREG, TECTA, OOEP, GJB2, TSPAN17, AMIGO2, KRT17, BCAP31, LGALS3BP, CRYBG1, BMP4, EPHA2, RAB38,
HM13, FLNB, LAMB3, REXO2, KCTD14, CBLC, MRPL2, PROSER1, LDHA, TPRXL, FZD6, GJB4, LIMA1, CAV1, KDM1B, APCDD1L, MEA1, RAET1G, BTG4, HMGA1P1, MYEOV, TNFRSF6B, MST1R, KRT14, ZDHHC5,
ARB2BP, ADGRF4, BMAL2, COL17A1, HMGA1, SH2D4A, RAB1B, ACTL8, EBLN1, DUSP4, PKP3, SACK1G, FGFBP1, ZAR1L, TAGLN2, TCL1A, ADRM1, HRH1, SMTN, XAGE1B, ACTBL2, LAMA3, BMP15, TMEM171, CAVIN3,
CDH3, SDC1, CDC42EP2, RNH1, ADIRF, TUBB6, PMEPA1, DYNC2I2, SPANXB1, G0S2, LMNA, TPD52L2, ELOVL1, KRT19, TUBB8P10, S100A3, SRPX, KRT8P18, TMEM92, FERMT1, KRT5, SEC14L2, TRIM77, PADI6, WDR1,
SLCO1B3, AP1S1, TUBB8P9, EIF6, ACTN1, WEE2, IL20RB, PTHLH, GIPC1, PRSS3, AP2S1, ESAM, CTB-102L5.4, DUSP14, ANXA2, NLRP9, SPR, BSG, F2RL1, BAK1, GEMIN5, GFUS, EXT2, ACCSL, NLRP4,
CD59, KRT6A, RAB34, GSTO1, ZP1, MKRN6P, GDF9, BCAR3, OCIAD2, CDCP1, SLC38A8, CD151, TMEM109, XAGE1A, HSD3B7, RP1-253B10.1, SUPT20HL2, ITGA2, PXN, PFKP, TUBB8, GPR87, SFN, KLF5, CD9,
TUBB8P8, C19orf33, RIPK4, C10orf55, ZP2, RRAS, ADORA2B, PLIN3, PLPP4, NT5E, TNFRSF12A, ADAM15, FOSL1, CST3, CST1, TOMM34, FSTL3, OOSP2, ANXA8, PTTG1, S100A6, ZAR1, S100A16, PHLDA2, BAD,
PSMD2, ITGA3, CAPG, KRT8P36, S100A5, GJB3, GET3, NHERF2, SH3RF2, LAMC2, PABPN1L, DNMT1, CST4, VANGL1, PPIAP22, AURKA, ANXA8L1, SLC29A1, ZP3, TAX1BP3, TMBIM1, ASTL, CLIC1, SDC4, NLRP13,
TNS4, CORO1B, COL13A1, BAIAP2L1, SLC20A1, DUSP7, IFI27, ESRP1, KRT7, PTTG1IP, ARHGEF28, TUBB8P6, B3GNT3, TUBA4A, RP11-723O4.6, SERINC2, H1-1, S100A10, MT1E, MICAL2, BNC1, GPR39, TUBB4B, WFDC10B, RHOC,
S100A11, NET1, CLTB, PLP2, SLC35B2, CAV2, FKBP1A, EZHIP, LAD1, ITGB4, FADD, TUBB8B, ARTN, KPNA7, PPIC, PDLIM4, GJB5, CAPN1, MISP, SLC52A2, REC114, PRSS23, NIBAN2, OOSP1, HBEGF,
ZP4, STEAP3, GALNT3, TUBB7P, JUP, LGALS1, S100A13, H1-8, TMEM54, PLEKHN1, MYL12B, MET, MVP, ZNF840P, SERPINB5, IRF6, RPS6KA4, SPANXC, SLCO4A1, RIC8A, PLCB3, EMP3, IFRD2, PDLIM7
